Organism: Homo sapiens
Source: Harmonizome dataset WikiPathways Pathways 2024
Set type: pathway
Association: protein-pathway associations from curated pathways
Measurement: association by literature curation

Genes (22):
- CXCL10 (C-X-C motif chemokine ligand 10)
- TEAD2 (TEA domain transcription factor 2)
- MAP4K2 (mitogen-activated protein kinase kinase kinase kinase 2)
- MAP4K4 (mitogen-activated protein kinase kinase kinase kinase 4)
- TEAD1 (TEA domain transcription factor 1)
- MINK1 (misshapen like kinase 1)
- MAP4K3 (mitogen-activated protein kinase kinase kinase kinase 3)
- TEAD4 (TEA domain transcription factor 4)
- NDRG1 (N-myc downstream regulated 1)
- TEAD3 (TEA domain transcription factor 3)
- MST1 (macrophage stimulating 1)
- LATS2 (large tumor suppressor kinase 2)
- STK3 (serine/threonine kinase 3)
- TNIK (TRAF2 and NCK interacting kinase)
- LATS1 (large tumor suppressor kinase 1)
- NF2 (NF2, moesin-ezrin-radixin like (MERLIN) tumor suppressor)
- MAP4K1 (mitogen-activated protein kinase kinase kinase kinase 1)
- WWTR1 (WW domain containing transcription regulator 1)
- SAV1 (salvador family WW domain containing protein 1)
- STK38L (serine/threonine kinase 38 like)
- YAP1 (Yes1 associated transcriptional regulator)
- RASSF1 (Ras association domain family member 1)

Gene list: Hippo YAP signaling
Link: https://www.wikipathways.org/pathways/WP4537.html
